ESCRT complex disassembly
Homo sapiens, Harmonizome dataset GO Biological Process Annotations 2023

Link: http://amigo.geneontology.org/amigo/term/GO_1904896
Set type: biological process
Association: gene-biological process associations from curated gene annotations
Measurement: association by literature curation

Genes (10):
- VTA1 (vesicle trafficking 1)
- CHMP2A (charged multivesicular body protein 2A)
- VPS4B (vacuolar protein sorting 4 homolog B)
- CHMP1A (charged multivesicular body protein 1A)
- CHMP1B (charged multivesicular body protein 1B)
- CHMP2B (charged multivesicular body protein 2B)
- CHMP5 (charged multivesicular body protein 5)
- CHMP7 (charged multivesicular body protein 7)
- VPS4A (vacuolar protein sorting 4 homolog A)
- IST1 (IST1 factor associated with ESCRT-III)
